Organism: Homo sapiens
Source: TransmiR v3, ChIP-seq

Level 1: binding at a predicted promoter (475):
hsa-let-7a-1, hsa-let-7d, hsa-let-7f-1, hsa-mir-101-2, hsa-mir-10393, hsa-mir-10396a, hsa-mir-10398, hsa-mir-10401, hsa-mir-10526, hsa-mir-106b, hsa-mir-107, hsa-mir-10a, hsa-mir-10b, hsa-mir-11181, hsa-mir-11400, hsa-mir-11401, hsa-mir-1181, hsa-mir-1185-1, hsa-mir-1185-2, hsa-mir-1200, hsa-mir-1208, hsa-mir-12119, hsa-mir-12121, hsa-mir-12122, hsa-mir-12124,
hsa-mir-12125, hsa-mir-12128, hsa-mir-12131, hsa-mir-12135, hsa-mir-12136, hsa-mir-1225, hsa-mir-1226, hsa-mir-1231, hsa-mir-1233-1, hsa-mir-124-3, hsa-mir-1245b, hsa-mir-1250, hsa-mir-1258, hsa-mir-125b-1, hsa-mir-1260b, hsa-mir-1265, hsa-mir-1269a, hsa-mir-1269b, hsa-mir-1284, hsa-mir-1289-1, hsa-mir-129-1, hsa-mir-129-2, hsa-mir-1293, hsa-mir-1296, hsa-mir-1301,
hsa-mir-1302-10, hsa-mir-1302-3, hsa-mir-1305, hsa-mir-130b, hsa-mir-132, hsa-mir-1343, hsa-mir-137, hsa-mir-139, hsa-mir-140, hsa-mir-141, hsa-mir-144, hsa-mir-1469, hsa-mir-146a, hsa-mir-148a, hsa-mir-149, hsa-mir-151a, hsa-mir-153-1, hsa-mir-1537, hsa-mir-1538, hsa-mir-15a, hsa-mir-16-1, hsa-mir-181a-2, hsa-mir-181b-2, hsa-mir-181c, hsa-mir-181d,
hsa-mir-1825, hsa-mir-184, hsa-mir-1843, hsa-mir-188, hsa-mir-1913, hsa-mir-197, hsa-mir-199a-1, hsa-mir-200c, hsa-mir-203b, hsa-mir-211, hsa-mir-212, hsa-mir-219a-1, hsa-mir-2355, hsa-mir-2392, hsa-mir-23a, hsa-mir-23b, hsa-mir-24-1, hsa-mir-24-2, hsa-mir-2467, hsa-mir-25, hsa-mir-2682, hsa-mir-26b, hsa-mir-27a, hsa-mir-27b, hsa-mir-296,
hsa-mir-298, hsa-mir-29b-2, hsa-mir-29c, hsa-mir-301b, hsa-mir-302a, hsa-mir-302b, hsa-mir-302c, hsa-mir-302d, hsa-mir-3074, hsa-mir-30a, hsa-mir-30c-2, hsa-mir-3119-2, hsa-mir-3122, hsa-mir-3124, hsa-mir-3125, hsa-mir-3132, hsa-mir-3137, hsa-mir-3140, hsa-mir-3142, hsa-mir-3143, hsa-mir-3150b, hsa-mir-3151, hsa-mir-3155a, hsa-mir-3158-2, hsa-mir-3159,
hsa-mir-3160-1, hsa-mir-3164, hsa-mir-3165, hsa-mir-3169, hsa-mir-3171, hsa-mir-3175, hsa-mir-3178, hsa-mir-3180-1, hsa-mir-3180-2, hsa-mir-3180-3, hsa-mir-3180-5, hsa-mir-3183, hsa-mir-3193, hsa-mir-3194, hsa-mir-3196, hsa-mir-3198-1, hsa-mir-32, hsa-mir-3200, hsa-mir-3202-1, hsa-mir-3202-2, hsa-mir-330, hsa-mir-335, hsa-mir-338, hsa-mir-33b, hsa-mir-340,
hsa-mir-3529, hsa-mir-3605, hsa-mir-361, hsa-mir-3613, hsa-mir-3614, hsa-mir-3619, hsa-mir-362, hsa-mir-3648-1, hsa-mir-3648-2, hsa-mir-3652, hsa-mir-3657, hsa-mir-365b, hsa-mir-3661, hsa-mir-3663, hsa-mir-3664, hsa-mir-3666, hsa-mir-3667, hsa-mir-367, hsa-mir-3674, hsa-mir-3675, hsa-mir-3680-1, hsa-mir-3680-2, hsa-mir-3681, hsa-mir-3682, hsa-mir-3688-1,
hsa-mir-3688-2, hsa-mir-3690-1, hsa-mir-370, hsa-mir-371b, hsa-mir-378d-1, hsa-mir-381, hsa-mir-3919, hsa-mir-3921, hsa-mir-3926-2, hsa-mir-422a, hsa-mir-4252, hsa-mir-4256, hsa-mir-4257, hsa-mir-4258, hsa-mir-4259, hsa-mir-4260, hsa-mir-4270, hsa-mir-4276, hsa-mir-4280, hsa-mir-4284, hsa-mir-4285, hsa-mir-4287, hsa-mir-4289, hsa-mir-4290, hsa-mir-4297,
hsa-mir-4301, hsa-mir-4326, hsa-mir-4418, hsa-mir-4420, hsa-mir-4425, hsa-mir-4429, hsa-mir-4437, hsa-mir-4440, hsa-mir-4441, hsa-mir-4444-2, hsa-mir-4451, hsa-mir-4455, hsa-mir-4463, hsa-mir-4464, hsa-mir-4465, hsa-mir-4466, hsa-mir-4470, hsa-mir-4472-2, hsa-mir-4478, hsa-mir-4479, hsa-mir-4480, hsa-mir-4484, hsa-mir-4486, hsa-mir-4491, hsa-mir-4492,
hsa-mir-4495, hsa-mir-4496, hsa-mir-4501, hsa-mir-4505, hsa-mir-4508, hsa-mir-4511, hsa-mir-4513, hsa-mir-4519, hsa-mir-451a, hsa-mir-4521, hsa-mir-4522, hsa-mir-4528, hsa-mir-4530, hsa-mir-4632, hsa-mir-4636, hsa-mir-4638, hsa-mir-4640, hsa-mir-4645, hsa-mir-4648, hsa-mir-4649, hsa-mir-4654, hsa-mir-4655, hsa-mir-4659b, hsa-mir-466, hsa-mir-4666a,
hsa-mir-4668, hsa-mir-4669, hsa-mir-4672, hsa-mir-4676, hsa-mir-4678, hsa-mir-4688, hsa-mir-4691, hsa-mir-4696, hsa-mir-4703, hsa-mir-4704, hsa-mir-4709, hsa-mir-4710, hsa-mir-4716, hsa-mir-4720, hsa-mir-4722, hsa-mir-4725, hsa-mir-4732, hsa-mir-4737, hsa-mir-4740, hsa-mir-4742, hsa-mir-4749, hsa-mir-4750, hsa-mir-4758, hsa-mir-4761, hsa-mir-4767,
hsa-mir-4770, hsa-mir-4772, hsa-mir-4776-1, hsa-mir-4780, hsa-mir-4793, hsa-mir-4796, hsa-mir-4799, hsa-mir-4802, hsa-mir-4803, hsa-mir-4804, hsa-mir-486-2, hsa-mir-487b, hsa-mir-4999, hsa-mir-5002, hsa-mir-5004, hsa-mir-500a, hsa-mir-500b, hsa-mir-501, hsa-mir-5010, hsa-mir-502, hsa-mir-5087, hsa-mir-5089, hsa-mir-5093, hsa-mir-5186, hsa-mir-5187,
hsa-mir-5189, hsa-mir-5191, hsa-mir-5194, hsa-mir-5197, hsa-mir-532, hsa-mir-539, hsa-mir-544a, hsa-mir-548aa-2, hsa-mir-548ac, hsa-mir-548aj-1, hsa-mir-548aq, hsa-mir-548as, hsa-mir-548at, hsa-mir-548aw, hsa-mir-548bb, hsa-mir-548e, hsa-mir-548h-2, hsa-mir-548h-5, hsa-mir-548j, hsa-mir-548m, hsa-mir-548o, hsa-mir-548s, hsa-mir-548u, hsa-mir-548v, hsa-mir-548x,
hsa-mir-548x-2, hsa-mir-548z, hsa-mir-551a, hsa-mir-554, hsa-mir-555, hsa-mir-556, hsa-mir-557, hsa-mir-5572, hsa-mir-5589, hsa-mir-5590, hsa-mir-563, hsa-mir-564, hsa-mir-568, hsa-mir-5684, hsa-mir-5688, hsa-mir-5696, hsa-mir-5698, hsa-mir-5700, hsa-mir-5704, hsa-mir-5707, hsa-mir-5787, hsa-mir-579, hsa-mir-580, hsa-mir-581, hsa-mir-582,
hsa-mir-583, hsa-mir-587, hsa-mir-592, hsa-mir-601, hsa-mir-606, hsa-mir-607, hsa-mir-6073, hsa-mir-6077, hsa-mir-6081, hsa-mir-6082, hsa-mir-6083, hsa-mir-6090, hsa-mir-611, hsa-mir-612, hsa-mir-6129, hsa-mir-613, hsa-mir-6132, hsa-mir-615, hsa-mir-616, hsa-mir-623, hsa-mir-626, hsa-mir-629, hsa-mir-632, hsa-mir-635, hsa-mir-642b,
hsa-mir-649, hsa-mir-6505, hsa-mir-6510, hsa-mir-6511a-2, hsa-mir-6513, hsa-mir-6516, hsa-mir-655, hsa-mir-657, hsa-mir-660, hsa-mir-661, hsa-mir-670, hsa-mir-6715b, hsa-mir-6716, hsa-mir-6724-1, hsa-mir-6724-3, hsa-mir-6728, hsa-mir-6730, hsa-mir-6731, hsa-mir-6733, hsa-mir-6734, hsa-mir-6736, hsa-mir-6737, hsa-mir-6738, hsa-mir-6741, hsa-mir-6742,
hsa-mir-6745, hsa-mir-6755, hsa-mir-6757, hsa-mir-6762, hsa-mir-6764, hsa-mir-6770-2, hsa-mir-6771, hsa-mir-6772, hsa-mir-6773, hsa-mir-6775, hsa-mir-6776, hsa-mir-6777, hsa-mir-6778, hsa-mir-6779, hsa-mir-6784, hsa-mir-6787, hsa-mir-6788, hsa-mir-6798, hsa-mir-6799, hsa-mir-6800, hsa-mir-6806, hsa-mir-6809, hsa-mir-6810, hsa-mir-6814, hsa-mir-6829,
hsa-mir-6835, hsa-mir-6838, hsa-mir-6842, hsa-mir-6852, hsa-mir-6853, hsa-mir-6856, hsa-mir-6859-1, hsa-mir-6859-2, hsa-mir-6861, hsa-mir-6874, hsa-mir-6876, hsa-mir-6880, hsa-mir-6883, hsa-mir-6886, hsa-mir-6889, hsa-mir-7-1, hsa-mir-7-3, hsa-mir-7107, hsa-mir-7113, hsa-mir-7150, hsa-mir-7151, hsa-mir-7152, hsa-mir-7156, hsa-mir-7159, hsa-mir-7161,
hsa-mir-7515, hsa-mir-760, hsa-mir-7702, hsa-mir-7844, hsa-mir-7846, hsa-mir-7849, hsa-mir-7850, hsa-mir-7852, hsa-mir-7975, hsa-mir-8053, hsa-mir-8063, hsa-mir-8067, hsa-mir-8070, hsa-mir-8072, hsa-mir-8084, hsa-mir-887, hsa-mir-889, hsa-mir-9-3, hsa-mir-921, hsa-mir-922, hsa-mir-93, hsa-mir-9718, hsa-mir-9898, hsa-mir-9902-2, hsa-mir-9986

Level 2: binding at a promoter supported by high-throughput data (201):
hsa-let-7a-2 hsa-let-7a-3 hsa-let-7b hsa-let-7g hsa-let-7i hsa-mir-100 hsa-mir-1180 hsa-mir-1236 hsa-mir-1237 hsa-mir-1238 hsa-mir-1243 hsa-mir-1248 hsa-mir-1253 hsa-mir-1254-1 hsa-mir-126 hsa-mir-1273c hsa-mir-1278 hsa-mir-1286 hsa-mir-1287 hsa-mir-1288 hsa-mir-1291 hsa-mir-1302-5 hsa-mir-1303 hsa-mir-1306 hsa-mir-1307
hsa-mir-130a hsa-mir-135b hsa-mir-153-2 hsa-mir-1539 hsa-mir-17 hsa-mir-186 hsa-mir-18a hsa-mir-1909 hsa-mir-1915 hsa-mir-194-1 hsa-mir-19a hsa-mir-19b-1 hsa-mir-203a hsa-mir-204 hsa-mir-208b hsa-mir-20a hsa-mir-21 hsa-mir-215 hsa-mir-223 hsa-mir-2278 hsa-mir-26a-2 hsa-mir-28 hsa-mir-29a hsa-mir-29b-1 hsa-mir-301a
hsa-mir-3064 hsa-mir-30b hsa-mir-30c-1 hsa-mir-30d hsa-mir-30e hsa-mir-3115 hsa-mir-3117 hsa-mir-3128 hsa-mir-3134 hsa-mir-3136 hsa-mir-3146 hsa-mir-3161 hsa-mir-3162 hsa-mir-3189 hsa-mir-3198-2 hsa-mir-320b-2 hsa-mir-324 hsa-mir-33a hsa-mir-3607 hsa-mir-3610 hsa-mir-3618 hsa-mir-3620 hsa-mir-3650 hsa-mir-3651 hsa-mir-3654
hsa-mir-3655 hsa-mir-3679 hsa-mir-3912 hsa-mir-3915 hsa-mir-3938 hsa-mir-3939 hsa-mir-3941 hsa-mir-3945 hsa-mir-4293 hsa-mir-4304 hsa-mir-4306 hsa-mir-4307 hsa-mir-4421 hsa-mir-4435-1 hsa-mir-4435-2 hsa-mir-4436b-1 hsa-mir-4444-1 hsa-mir-4448 hsa-mir-4458 hsa-mir-4461 hsa-mir-4485 hsa-mir-4489 hsa-mir-4506 hsa-mir-4512 hsa-mir-4517
hsa-mir-454 hsa-mir-4642 hsa-mir-4646 hsa-mir-4651 hsa-mir-4658 hsa-mir-4664 hsa-mir-4728 hsa-mir-4738 hsa-mir-4744 hsa-mir-4745 hsa-mir-4763 hsa-mir-4774 hsa-mir-4781 hsa-mir-484 hsa-mir-486-1 hsa-mir-499a hsa-mir-5000 hsa-mir-5009 hsa-mir-5047 hsa-mir-5094 hsa-mir-5096 hsa-mir-548a-3 hsa-mir-548d-1 hsa-mir-548f-5 hsa-mir-548l
hsa-mir-548o-2 hsa-mir-558 hsa-mir-5584 hsa-mir-561 hsa-mir-5682 hsa-mir-5692b hsa-mir-5695 hsa-mir-5697 hsa-mir-5702 hsa-mir-571 hsa-mir-584 hsa-mir-586 hsa-mir-589 hsa-mir-590 hsa-mir-591 hsa-mir-595 hsa-mir-603 hsa-mir-6070 hsa-mir-6125 hsa-mir-6133 hsa-mir-614 hsa-mir-625 hsa-mir-628 hsa-mir-636 hsa-mir-637
hsa-mir-640 hsa-mir-644a hsa-mir-6500 hsa-mir-6501 hsa-mir-6503 hsa-mir-6504 hsa-mir-6506 hsa-mir-6511a-1 hsa-mir-6511b-1 hsa-mir-6512 hsa-mir-6514 hsa-mir-664a hsa-mir-6729 hsa-mir-6735 hsa-mir-6739 hsa-mir-6752 hsa-mir-6766 hsa-mir-6770-1 hsa-mir-6770-3 hsa-mir-6786 hsa-mir-6802 hsa-mir-6803 hsa-mir-6804 hsa-mir-6807 hsa-mir-6816
hsa-mir-6827 hsa-mir-6831 hsa-mir-6832 hsa-mir-6840 hsa-mir-6843 hsa-mir-6859-3 hsa-mir-6866 hsa-mir-6868 hsa-mir-6872 hsa-mir-6875 hsa-mir-6878 hsa-mir-6879 hsa-mir-6882 hsa-mir-7109 hsa-mir-711 hsa-mir-7853 hsa-mir-7854 hsa-mir-7855 hsa-mir-8077 hsa-mir-8081 hsa-mir-8082 hsa-mir-8485 hsa-mir-92a-1 hsa-mir-934 hsa-mir-937
hsa-mir-943

Transcription factor: TEAD4 (TEA domain transcription factor 4)
